# chondroblast

Organism: Danio rerio
Source: FishEnrichr library Phenotype GeneRIF Predicted zscore
Set type: genes predicted for the term from their co-expression with genes already linked to it

Genes (75):
- ackr3b (atypical chemokine receptor 3b)
- ajuba (ajuba LIM protein)
- akt2 (AKT serine/threonine kinase 2)
- alcamb (activated leukocyte cell adhesion molecule b)
- amotl2a (angiomotin like 2a)
- bmp2a (bone morphogenetic protein 2a)
- boc (BOC cell adhesion associated, oncogene regulated)
- cav1 (caveolin 1)
- cd2ap (CD2 associated protein)
- cdh2 (cadherin 2, type 1, N-cadherin (neuronal))
- cdon (cell adhesion associated, oncogene regulated)
- cemip2 (cell migration inducing hyaluronidase 2)
- cnn2 (calponin 2)
- col18a1a (collagen type XVIII alpha 1 chain a)
- col1a1b (collagen, type I, alpha 1b)
- col4a5 (collagen type IV alpha 5 chain)
- col4a6 (collagen, type IV, alpha 6)
- creb3l2 (cAMP responsive element binding protein 3 like 2)
- cxcl12b (C-X-C motif chemokine ligand 12b)
- cyp26b1 (cytochrome P450 family 26 subfamily B member 1)
- dld (deltaD)
- dlx3b (distal-less homeobox 3b)
- dusp6 (dual specificity phosphatase 6)
- enc3 (ectodermal-neural cortex 3)
- ephb4b (eph receptor B4b)
- erbb2 (erb-b2 receptor tyrosine kinase 2)
- fbn3 (fibrillin 3)
- fgfr1a (fibroblast growth factor receptor 1a)
- fgfr2 (fibroblast growth factor receptor 2)
- foxc1b (forkhead box C1b)
- frem1b (Fras1 related extracellular matrix 1b)
- fzd2 (frizzled class receptor 2)
- fzd7a (frizzled class receptor 7a)
- fzd7b (frizzled class receptor 7b)
- gli2a (GLI family zinc finger 2a)
- gli2b (GLI family zinc finger 2b)
- gpc4 (glypican 4)
- grhl1 (grainyhead like transcription factor 1)
- id1 (inhibitor of DNA binding 1, HLH protein)
- igf2bp1 (insulin like growth factor 2 mRNA binding protein 1)
- ism1 (isthmin 1)
- itgav (integrin subunit alpha V)
- jupa (junction plakoglobin a)
- krt8 (keratin 8)
- lama1 (laminin subunit alpha 1)
- lamb1a (laminin subunit beta 1a)
- lfng (LFNG O-fucosylpeptide 3-beta-N-acetylglucosaminyltransferase)
- mmp14a (matrix metallopeptidase 14a (membrane-inserted))
- net1 (neuroepithelial cell transforming 1)
- nog1 (noggin 1)
- notch3 (notch receptor 3)
- nrarpa (NOTCH regulated ankyrin repeat protein a)
- pard6gb (par-6 family cell polarity regulator gamma b)
- pes1 (pescadillo ribosomal biogenesis factor 1)
- plod1a (procollagen-lysine, 2-oxoglutarate 5-dioxygenase 1a)
- ptch2 (patched 2)
- rab11a (RAB11a, member RAS oncogene family)
- rasl11b (RAS-like, family 11, member B)
- sdc2 (syndecan 2)
- sec31a (SEC31 homolog A, COPII coat complex component)
- serpinh1b (serpin peptidase inhibitor, clade H (heat shock protein 47), member 1b)
- sfrp1a (secreted frizzled-related protein 1a)
- shhb (sonic hedgehog signaling molecule b)
- slit3 (slit homolog 3 (Drosophila))
- smo (smoothened, frizzled class receptor)
- sparc (secreted protein, acidic, cysteine-rich (osteonectin))
- tfap2c (transcription factor AP-2 gamma (activating enhancer binding protein 2 gamma))
- tp63 (tumor protein p63)
- vangl2 (VANGL planar cell polarity protein 2)
- vclb (vinculin b)
- wls (Wnt ligand secretion mediator)
- wnt5b (wingless-type MMTV integration site family, member 5b)
- yap1 (Yes1 associated transcriptional regulator)
- ybx1 (Y box binding protein 1)
- znf503 (zinc finger protein 503)
